Organism: Homo sapiens
Source: Human Phenotype Ontology gene annotations

Genes with this phenotype in their diseases (2):
- HRAS (HRas proto-oncogene, GTPase): Costello syndrome (OMIM:218040)
- MPI (mannose phosphate isomerase): MPI-congenital disorder of glycosylation (OMIM:602579)

Further genes annotated to more specific terms (8):
- ADAMTS3 (ADAM metallopeptidase with thrombospondin type 1 motif 3)
- CCBE1 (collagen and calcium binding EGF domains 1)
- CD55 (CD55 molecule (Cromer blood group))
- FAT4 (FAT atypical cadherin 4)
- FOXF1 (forkhead box F1)
- PIEZO1 (piezo type mechanosensitive ion channel component 1 (Er blood group))
- RNF31 (ring finger protein 31)
- SOX18 (SRY-box transcription factor 18)

Phenotype: Lymphangiectasis
Dilation of the lymphatic vessels, the basic process that may result in the formation of a lymphangioma.
Identifier: HP:0031842
Synonyms: Lymphangiectasia
Parent terms: is a Abnormal lymphatic vessel morphology
Child terms with annotated genes: Intestinal lymphangiectasia (5); Pericardial lymphangiectasia (2); Pulmonary lymphangiectasia (5); Pleural lymphangiectasia (1); Thyroid lymphangiectasia (1)
